histone H3K9 demethylase activity
Schizosaccharomyces pombe, Gene Ontology annotations

Catalysis of the removal of a methyl group from a modified lysine residue at position 9 of the histone H3 protein.

Identifier: GO:0032454
Synonyms: histone demethylase activity (H3-K9 specific); histone H3-K49 demethylase activity; histone H3-methyl-lysine-9 demethylase activity
Parent terms: is a histone H3 demethylase activity
Child terms with annotated genes: histone H3K9me/H3K9me2 demethylase activity (2)
Aspect: molecular function
Evidence codes: IBA biological aspect of ancestor

Genes annotated directly (1):
- jmj3 (Lid2 complex histone demethylase H3-K36 subunit Jmj3): enables, IBA

Further genes annotated to more specific terms (2):
lsd2, lsd1
